Relations of Homo sapiens SUPT6H in MSigDB transcription factor motif sets, through Pathway Commons

SUPT6H has its expression controlled by ELK1; FOXM1; KAT2B; LHX3; POU3F1; SP1; SREBF1; TCF3.